mmu-miR-709 (microRNA 709)
Mus musculus, RegNetwork

Targets (655):
Jph3, Ppp1r12c, Ap2m1, Asic1, Slc25a1, Dhdds, Dctn2, Pfkfb2, Foxb1, Ammecr1l, Ube2v1, Pcnp, 5430421N21Rik, Dnajc19, Hexa, Lrrfip1, Thsd7a, Soat1, Znrf1, Rnf44, Med12, Stx8, 1810062O18Rik, Clec4d, Vamp1,
Hoxc9, Lonrf1, Cep350, Alpl, Rbfox2, Shc1, Fbxo4, Cox7a2l, Upk1a, Twf2, Lhx3, Parva, Lypla2, C230096C10Rik, Marchf10, Pphln1, Timm10b, Ppp1r15b, Mobp, Cercam, Mrpl17, Wiz, Natd1, Rnf24, Stox2,
Mmachc, Pcdhac2, Tenm4, Setd1a, Gpc6, Cd1d2, Impdh1, Grxcr2, Uhrf2, Mecp2, Krt16, Rfxank, Elapor1, 6030458C11Rik, Xrcc2, Spib, 4921536K21Rik, Kcnk3, Bax, Cyb5d2, Umod, Cnppd1, Elmo2, Zfp346, Pex6,
Szrd1, Kdm2a, Gabra1, Hic2, Myc, Araf, Apba1, Ilf3, Lrp6, Prl3b1, Gatad2a, Coro2b, Ust, Samd4b, Pip4k2a, Sdhd, Aanat, Chst1, Med13l, Igf2, Bcan, Dnase2a, Kif3b, Rab1b, Luzp1,
Dpf1, Dcaf10, Shisal1, Atrn, Fat3, Snx1, Gapt, Ubqln1, Atp1a3, Pak1, Mpzl2, Cnn3, Scara5, Rfx5, Zbtb4, Xpo7, Aknaos, Slc36a1, Dmrtc2, Mapkapk2, Ripk1, Onecut2, Mitf, Ccdc97, Phf1,
Nf2, Atp6v1f, Dexi, Prex2, Klhl9, Etf1, Notch4, Ywhaz, Gpr162, Kif24, Carmil3, Epb41l1, Get3, Bcl2l2, Rab5b, Cited4, Krt27, Slc17a7, Tapbp, Zer1, Ntn1, BC056474, Psg21, Rcor3, Sdc3,
Fbxo42, Trp53inp2, Adam23, Fcho2, Phf20l1, Myo1d, Kmt2b, Smtnl2, Ctcfl, Wnt1, Cd96, Prss44, Nfatc3, Toe1, Rcor1, Lsm11, Fbxo27, Stc1, Gtpbp3, Ttc19, Kif1b, Rnf4, Nfx1, Tcp11, Lrrc59,
Gigyf1, Scube1, Gpr137, Dst, Syncrip, Git2, Pcdha12, B4galt2, Ccdc136, Rhobtb2, Cyth1, Atp1b3, Nuak1, Ldlrad3, Ints15, Slc35e4, Rgs9, Tmprss13, Klhdc10, Ralbp1, Asxl2, Hdgfl3, Ank1, Agpat1, AI118078,
Chrd, Tox4, 5031439G07Rik, Rusc1, Plagl2, Slc43a2, Lmbr1l, Plppr1, Adamtsl5, Acp2, Fam53c, Tsr2, Hsd17b1, Amer1, Gng7, Ripor2, Dlgap1, Fbxo2, 2310022A10Rik, Znrf3, Ajuba, Casp14, Pakap, Otud7a, Mcm5,
Hic1, Mnt, Pcnx3, Os9, Traf3, Ypel2, Akt1, Mtpn, Prx, Ky, Ccdc9, Cd320, Ddx17, Nrip2, Ing4, Pde1b, Pabir2, Ubap2, Rbpj, Pbx1, Elmod1, Gdf3, Arf5, Cntnap1, Stam,
D930048N14Rik, Snx15, Ntaq1, Alas2, Slc27a1, Trim27, Celf4, Efnb1, Zfta, Celf2, Ifrd2, Akap17b, Dagla, Osbpl8, Pgap4, Npr3, Mll2, Dnm1, Slc4a8, Lgals1, Trir, Pcdhac1, Bcl7b, Josd2, Epha4,
Plxna4, Ccl9, Pnkd, Slc3a2, Cers2, Plekhh3, Gsg1l, Ahsg, Blcap, Tfap2b, Pip5kl1, Epb41, Ctnnd1, Dzank1, Prrg3, Ublcp1, Tsc1, Fcho1, Dars2, Clstn2, Baz2a, Efnb3, Tcf21, Tcf4, Src,
Lrp3, Scd4, Cntfr, Igf1, Kpna6, Camk2g, Asph, Nhsl1, Fpgs, Rbms2, Fntb, Amot, Ptpn14, Stk39, Mtcl1, Vwa8, Edil3, Opn1mw, Arhgef40, Eepd1, Mon1b, Cckbr, Inpp5j, Nutf2, Pcdha11,
Tmem151a, Ccdc116, Purg, Cda, Lyzl4, Nrf1, Tmem253, Son, Atxn7l3, Gbf1, Wdtc1, Speg, Ltbp2, Klhl29, Kif21b, Synpo, Sgsm1, Dok2, Ets1, Pappa, Bcl6b, Tex14, Rapgef2, Cnot12, Tspan31,
Entrep3, Retreg3, Oaz2, Dpf2, Nr5a1, Serpina3b, Psme1, Arhgap31, Fosl2, Zfp618, Schip1, Camk2b, Kdm3b, Gpd2, Pom121, Ubqln3, Scn2b, Zfp358, Ocrl, Ttyh2, Agpat3, Psmb11, Krt80, 9630014M24Rik, Ncoa3,
Lmtk2, Neurog2, Psmd11, Smad5, Camk2a, Syn1, Tcf7l2, Pla2g2f, Hnrnpul1, P2ry2, Leng8, Fmr1, Zswim5, Fam171b, Krt71, Med22, Prg2, Rpp30, Rragd, Aifm3, Lalba, Naa50, Yeats4, Prkar2a, M6pr,
Bloc1s6, Rab8b, Pcdha9, Plxna2, Adat1, Scarf2, Uvssa, Rbbp7, Rtl3, Dnttip1, Atxn2, Platr28, Iqgap2, Pa2g4, Ube2q1, Cacna1e, Polr2c, Gnptab, Mdga1, Zfp865, Ark2c, Slc25a42, Sox6, Sephs2, Prpf8,
Raver1, Trabd2b, Ndst1, Ctdspl2, Ece2, Pdxk, Cyb5b, Zfp827, Tpbg, Sptbn4, Tal1, Crkl, Cdh20, Glra2, Gm9920, Smco1, Abcc1, Itch, Vapb, Polr3gl, Zmat3, Adissp, Nceh1, Baz2b, Mtm1,
Cep85, Onecut3, Man2a2, Mob3c, Cad, Cc2d1b, Esrra, Mrrf, Adam19, Abhd8, Rheb, Ap2s1, Tsen34, Patz1, Gdpgp1, Slc25a35, Afap1, Rps6ka4, Cxcl12, Egln1, Trib2, Pacs1, Fnip2, Aff1, Foxp2,
Cd93, Kif2b, Rapsn, Arhgef17, Lhfpl4, A930018P22Rik, Arhgap21, Agbl5, Vcl, Tbl1xr1, Psg19, Trmt10a, Nav1, Pcdha10, Pld3, Naa30, Large2, Bbc3, Adamts4, Serp1, Treml1, Zzz3, Pard3, Brpf3, Ahdc1,
Slc2a13, Ghrh, Ncoa7, Ctdspl, Mlec, Nr1d1, Ebna1bp2, Cobl, Stim1, Fbrs, Tet3, Cwc25, Ncdn, Tmub1, Flot2, Ccdc178, Rac2, Txnip, Iqsec2, Dhx40, Nuf2, Spata18, Irgq, Sertad3, Zkscan8,
Faf1, Atxn1, Gpr157, Ube2m, Usf2, Zfp174, Psd2, Traip, Zfp553, Tpp2, C1ql2, Nhsl3, Cadm3, Tmem198, Setd5, Kif23, Vps25, Cenpb, Samd8, Pafah1b1, Cwf19l1, Luc7l, Dcaf7, Ift56, Dnajc14,
Hr, Zfp952, Zbtb44, Serpina3n, Pear1, Arhgap1, Klc4, Psmd9, BC026590, BC024139, Agl, Coq9, Arvcf, Polr3k, Ergic1, Cd59b, Acrv1, Otud7b, Suv39h1, Nrxn2, Mapkbp1, Mipol1, Pafah1b2, Guca1b, Tppp3,
Gpr68, Acta2, Adora1, Zbtb8a, Tubb5, Nmnat2, Elf2, Cpeb3, Hdhd5, Fign, Klc2, Thbs1, Smarcd1, Trim46, Sf1, Wnt9b, Tmed4, Ttyh1, Ubn1, Gga2, Sort1, Eif6, Robo2, Dcaf1, Phf8,
Tial1, Syt9, Grin1, Abcc9, Pskh1, Gm10863, Cbfa2t2, Cnnm3, Rubcn, Zmym3, Pkdcc, Sh3rf2, Mkrn1, Chrm1, Slc38a12, Celsr3, Tmem167b, Slc6a5, Sfxn2, Bpnt1, Capn8, Pex5, Vps11, Prrt2, Mbd6,
Hnrnpul2, Zfhx2, Mid1, Cbx5, Celsr2, Pcnx1, Kmt2a, Rab15, Nlgn2, Npr2, Dixdc1, Pik3ip1, Thap2, Emx1, Tagln, Myrip, Frs2, Naa10, Dennd4a, Vps37d, Gsk3b, Vat1, Tspoap1, Usp5, Slc39a1,
Tnrc6b, Agap3, Nab2, Zfp365, Erf
